postsynaptic Golgi apparatus
Bos taurus, Gene Ontology annotations

The network of the Golgi apparatus structures located within the postsynapse.

Identifier: GO:0150051
Parent terms: is a Golgi apparatus; part of postsynapse
Aspect: cellular component
Evidence codes: IEA electronic annotation; ISS sequence or structural similarity

Genes annotated directly (2):
- TPPP (tubulin polymerization promoting protein): located in, ISS
- ZDHHC17 (zinc finger DHHC-type palmitoyltransferase 17): is active in, IEA
